Gene list: PMC6800061 F2
Species: Homo sapiens
Database: Enrichr library PFOCR Pathways 2023
Study: PMC6800061
Set type: genes read from a pathway figure of a published paper
Resource: https://pfocr.wikipathways.org/

Genes (12):
- VCAM1 (vascular cell adhesion molecule 1)
- LOX (lysyl oxidase)
- LDLR (low density lipoprotein receptor)
- LTB (lymphotoxin beta)
- TG (thyroglobulin)
- TLR2 (toll like receptor 2)
- APOA1 (apolipoprotein A1)
- LTA (lymphotoxin alpha)
- CETP (cholesteryl ester transfer protein)
- LPL (lipoprotein lipase)
- FAS (Fas cell surface death receptor)
- GPIHBP1 (glycosylphosphatidylinositol anchored high density lipoprotein binding protein 1)
